Organism: Sus scrofa
Source: TISSUES (Jensen lab), knowledge channel; confidence from 1 to 5
Aspect: BrendaTissueOBO

Genes annotated directly (1):
- GJC1 (gap junction protein gamma 1): confidence 4, UniProtKB-RC

Term: urinary bladder
A membranous sac in many vertebrates that serves for the temporary retention of urine and discharges by the urethra.
Identifier: BTO:0001418
Parent terms: is a bladder; part of urinary tract; part of urinary system
